Gene list: pkc-1
Species: Caenorhabditis elegans
Database: WormEnrichr library GO Biological Process 2018
Set type: genes annotated to a Gene Ontology biological process

Genes (15):
phkb-1, Y38H8A.4, ttbk-8.1, K11C4.1, ikke-1, C56G2.5, B0207.7, tag-191, pat-4, spe-6, F41G3.5, wnk-1, rsks-1, W02B12.12, phka-1
